GO term: S-nitrosoglutathione binding
Species: Rattus norvegicus
Database: Gene Ontology annotations
Description: Binding to S-nitrosoglutathione, a nitrosothiol considered to be a natural nitric oxide (NO) donor involved in S-nitrosylation, and in the storage and transport of nitric oxide in biological systems.
Identifier: GO:0035730
Synonyms: GSNO binding
Parent terms: is a anion binding; is a sulfur compound binding
Aspect: molecular function
Evidence codes: IEA electronic annotation; ISO sequence orthology

Genes annotated directly (1):
- Gstp1 (glutathione S-transferase pi 1): enables, IEA; ISO
